Pathway: 11-beta-hydroxylase deficiency pathway
Species: Homo sapiens
Database: Rat Genome Database Pathway Ontology annotations
Description: A form of congenital hyperplasia resulting from defects in the CYP11B1 gene.
Identifier: PW:0002168
Parent terms: is a congenital adrenal hyperplasia pathway
Evidence codes: EXP inferred from experiment

Genes annotated directly: EXP from SMPDB (11):
- AKR1C4 (aldo-keto reductase family 1 member C4)
- AKR1D1 (aldo-keto reductase family 1 member D1)
- CYP11A1 (cytochrome P450 family 11 subfamily A member 1)
- CYP11B1 (cytochrome P450 family 11 subfamily B member 1)
- CYP11B2 (cytochrome P450 family 11 subfamily B member 2)
- CYP17A1 (cytochrome P450 family 17 subfamily A member 1)
- CYP21A2 (cytochrome P450 family 21 subfamily A member 2)
- HSD11B1 (hydroxysteroid 11-beta dehydrogenase 1)
- HSD11B2 (hydroxysteroid 11-beta dehydrogenase 2)
- HSD3B1 (hydroxy-delta-5-steroid dehydrogenase, 3 beta- and steroid delta-isomerase 1)
- HSD3B2 (hydroxy-delta-5-steroid dehydrogenase, 3 beta- and steroid delta-isomerase 2)
